Set: cell septum
Species: Homo sapiens
Database: Harmonizome dataset COMPARTMENTS Text-mining Protein Localization Evidence Scores
Description: A structure composed of peptidoglycan and often chitin in addition to other materials. It usually forms perpendicular to the long axis of a cell or hypha and grows centripetally from the cell wall to the center of the cell and often functions in the compartmentalization of a cell into two daughter cells. (Gene Ontology, GO_0030428)
Set type: cellular component
Association: protein-cellular component associations from automated text-mining of biomedical literature
Measurement: association by text-mining

Genes (37):
- CRLS1 (cardiolipin synthase 1)
- FICD (FIC domain protein adenylyltransferase)
- SEC11A (SEC11 homolog A, signal peptidase complex subunit)
- PGLYRP2 (peptidoglycan recognition protein 2)
- LYZ (lysozyme)
- TRAPPC9 (trafficking protein particle complex subunit 9)
- MAT2A (methionine adenosyltransferase 2A)
- CLASP1 (cytoplasmic linker associated protein 1)
- IL4I1 (interleukin 4 induced 1)
- MAGEA3 (MAGE family member A3)
- MAT1A (methionine adenosyltransferase 1A)
- TTL (tubulin tyrosine ligase)
- BCAN (brevican)
- FTL (ferritin light chain)
- FTH1 (ferritin heavy chain 1)
- POLR2A (RNA polymerase II subunit A)
- SLC16A4 (solute carrier family 16 member 4)
- ALAD (aminolevulinate dehydratase)
- DYNLT1 (dynein light chain Tctex-type 1)
- C1QBP (complement C1q binding protein)
- HTRA1 (HtrA serine peptidase 1)
- SETD2 (SET domain containing 2, histone lysine methyltransferase)
- CYTH1 (cytohesin 1)
- FOLH1 (folate hydrolase 1)
- ENGASE (endo-beta-N-acetylglucosaminidase)
- GPR162 (G protein-coupled receptor 162)
- RNASEH2A (ribonuclease H2 subunit A)
- RAB1A (RAB1A, member RAS oncogene family)
- COX5A (cytochrome c oxidase subunit 5A)
- NDUFAB1 (NADH:ubiquinone oxidoreductase subunit AB1)
- NOTCH1 (notch receptor 1)
- DLL1 (delta like canonical Notch ligand 1)
- SEPTIN5 (septin 5)
- CD59 (CD59 molecule (CD59 blood group))
- CBS (cystathionine beta-synthase)
- BCL2L11 (BCL2 like 11)
- CAT (catalase)
